Organism: Homo sapiens
Source: DisGeNET, all sources
Class: Finding

Score 0.1 to 0.3 (22):
- ATP5F1D (ATP synthase F1 subunit delta)
- ERCC8 (ERCC excision repair 8, CSA ubiquitin ligase complex subunit)
- COL7A1 (collagen type VII alpha 1 chain)
- DMD (dystrophin)
- DYRK1A (dual specificity tyrosine phosphorylation regulated kinase 1A)
- FOXG1 (forkhead box G1)
- MIPEP (mitochondrial intermediate peptidase)
- PEX6 (peroxisomal biogenesis factor 6)
- PTCH1 (patched 1)
- PTPN11 (protein tyrosine phosphatase non-receptor type 11)
- RIT1 (Ras like without CAAX 1)
- SLC35A2 (solute carrier family 35 member A2)
- WRN (WRN RecQ like helicase)
- TRIP12 (thyroid hormone receptor interactor 12)
- KMT2B (lysine methyltransferase 2B)
- MFN2 (mitofusin 2)
- SRCAP (Snf2 related CREBBP activator protein)
- SMARCAL1 (SNF2 related chromatin remodeling annealing helicase 1)
- IRF2BPL (interferon regulatory factor 2 binding protein like)
- ROGDI (rogdi atypical leucine zipper)
- EHMT1 (euchromatic histone lysine methyltransferase 1)
- ANTXR2 (ANTXR cell adhesion molecule 2)

Disease: Weight less than 3rd percentile
UMLS: C1844806
